Organism: Homo sapiens
Source: miEAA, miRPathDB Reactome mature

microRNAs (6):
- hsa-miR-193b-3p
- hsa-miR-215-5p
- hsa-miR-3144-3p
- hsa-miR-550b-2-5p
- hsa-miR-544b
- hsa-miR-192-5p

microRNA set: HDR through Homologous Recombination (HRR)
